# U4 snRNA 3'-end processing

Organism: Homo sapiens
Source: Harmonizome dataset GO Biological Process Annotations 2023
Set type: biological process
Association: gene-biological process associations from curated gene annotations
Measurement: association by literature curation

Any process involved in forming the mature 3' end of a U4 snRNA molecule. (Gene Ontology, GO_0034475)

Genes (8):
EXOSC8, EXOSC7, EXOSC2, EXOSC4, EXOSC6, EXOSC5, EXOSC9, EXOSC3

Link: http://amigo.geneontology.org/amigo/term/GO_0034475
